# ZNF347 (zinc finger protein 347)

Organism: Homo sapiens
Source: ChEA3 tissue library, fibroblast
Content: genes co-expressed with the factor in samples of this tissue

Co-expressed genes (300):
HCAR1 ZNF431 SHE YPEL1 MPV17L LAT2 ZNF611 RP11-483G21.3 IAPP PABIR3 KCNJ11 HAVCR2 AIPL1 CHST9 GRAMD4P3 GCNA HMGB1P39 AC009967.3 MSH5 BCL2L14 ELOCP33 SPATA31A7 KRTAP9-6 LCTL H2AZP3
ZNF660 PRSS27 HDAC6 RP11-566K19.12 CTXND1 INKA2 AACS RP11-488C13.1 ART3 RP11-6J24.3 GAL3ST1 DDX51 AC016712.1 MYO18A AC016582.2 CH507-9B2.9 RP11-753C18.8 RABL2B SLC35A3 GNL2 CREG2 CCDC62 CHCHD5 TMPRSS3 AGBL4
SLC13A1 AC110926.4 ZNF8 RDH13 ZNF724 PTPN3 AP000347.2 FRMPD1 MS4A7 F2RL3 RP11-77H9.1 ZNF70 PDILT KARS1P3 HSFY2 RPAIN RP11-176H8.3 GINS4 MRPL49P1 KDM2B RTP1 CBX4 CYP1A2 CATSPERG RPL26P37
ZNF283 RPL21P106 ACBD7 GPRASP3 NWD1 KHDC1 RP11-162A23.5 ZNF554 VSIG1 DIPK2B KLHL35 MTF1 C2orf15 WFDC8 OSGEP RP11-270M14.1 KCTD18 ZNF674 FRG2 MPIG6B DISP2 ACOXL ACAP1 LRRC57 SPIB
ODAPH CA1 TREML2 ASB11 EBPL YWHAQP5 LY6G5B RNF125 SLC25A16 CCDC198 SIRPB2 DCDC1 RPS6KA5 LRRC25 CTD-2542C24.2 RP11-382D8.5 CCDC38 E2F3P2 ZNF148 RP13-104F24.3 CLN3 ZBTB8A ZNF793 ZNF962P MUC21
HTR7P1 VRK3 RP11-451M19.2 NCKAP5 TRIM63 HAP1 ZNF844 AC025335.1 PLIN5 CNKSR3 NUGGC ACP7 RPL24P2 HAUS3 PKD1L2 TSEN54 RPL32P3 CLDN16 ZNF556 AC092933.4 ADGRF1 PEX26 PANO1 SPATA6L RP11-796G6.1
RP11-209M4.1 CDC20B HELB CYTH4 NPAT RP11-586D19.1 KLRD1 AC136616.1 LIX1 HSPD1P6 GP5 FAM221A RBM20 ZC3H12D IMP4 ZNF785 RP11-365F18.3 CD96 UGT1A1 TNFRSF13B FUT2 PCDHB9 POLR2J3 ABHD1 ORAI2
ZBTB25 VPS33B CYP4F3 RP11-731J8.1 NT5DC3 PPP5D1P C2orf81 BCLAF3 AP1S3 VENTXP4 KLHL6 BRI3BP ASB18 ZBTB8B NOTO PRRG4 RPL29P25 NIPAL1 IKZF3 BEND2 NAIF1 PAAF1 CA5A SV2C ZNF788P
NMUR1 EFCAB11 STAP2 AQP6 HAMP CACNB3 ZNF383 CCDC30 TCF23 STX7 SVOP SPRYD4 RP11-307A17.2 METTL2B TSLIG3C NOM1 KCNG4 CACNG8 FAM227A CXCR2 CCDC27 WDPCP NIBAN3 RP11-124D2.7 LAIR1
XPNPEP3 LDB3 ZNF675 ZNF430 LYZ SYTL1 TBC1D30 CIITA SLAMF6 CHST12 CEP126 ZNF665 HOGA1 ZNF506 ALDH2 CDH17 TMEM266 INPP5B PDZD7 CCDC69 TLR10 ZNF891 SLC35E3 CHST6 DNAJC5G
HBG2 YAF2 SLC24A4 APOBEC3A TMPRSS12 ZNF500 CNDP1 PTCHD1 SLC35G5 LASP1NB MEFV ZNF562 AUNIP SIX3 TRIM73 LNX2 MPLKIP ZNF763 ZCCHC9 SCAI PLEKHM1P1 TAF8 ZFP14 RASGRP3 SH2D3A
RPL15P2 ABCA13 C2orf92 ZNF257 ZIK1P1 STMND1 IMMP1L ACTR3C FBXW12 RPAP2 HCN1 ZNF99 POLN ZNF843 CR1 MCF2L2 PRR27 TMEM192 RILPL1 FBXL8 OPA3 SLC52A1 ZNF587 ZCCHC8 TMEM44
